Organism: Homo sapiens
Source: miEAA, MNDR precursor

microRNAs (12):
hsa-mir-1184-1, hsa-mir-124-2, hsa-mir-124-3, hsa-mir-151a, hsa-mir-1972-1, hsa-mir-203a, hsa-mir-371a, hsa-mir-451a, hsa-mir-486-1, hsa-mir-509-1, hsa-mir-663a, hsa-mir-664a

microRNA set: Diabetes Mellitus Type1
